# GO0042102 positive regulation of t cell proliferation

Organism: Mus musculus
Source: miEAA, miRWalk GO mature

microRNAs (14):
mmu-miR-142a-3p mmu-miR-9-5p mmu-miR-124-3p mmu-miR-340-5p mmu-miR-7b-5p mmu-miR-223-3p mmu-miR-24-3p mmu-miR-122-5p mmu-miR-146a-5p mmu-miR-301b-3p mmu-miR-149-5p mmu-miR-23b-3p mmu-miR-425-5p mmu-miR-324-3p
